Organism: Macaca mulatta
Source: Gene Ontology annotations
Aspect: molecular function
Evidence codes: IBA biological aspect of ancestor; IEA electronic annotation

Genes annotated directly (3):
- ANGPTL3 (angiopoietin like 3): enables, IBA; IEA
- APOC1 (apolipoprotein C1): enables, IBA; IEA
- APOC1A: enables, IBA

Genes annotated directly: enables, IEA (4):
- ANXA1 (annexin A1)
- ANXA2 (annexin A2)
- ANXA3 (annexin A3)
- PINLYP

GO term: phospholipase inhibitor activity
Binds to and stops, prevents or reduces the activity of a phospholipase, an enzyme that catalyzes of the hydrolysis of a phospholipid.
Identifier: GO:0004859
Parent terms: is a lipase inhibitor activity
Child terms with annotated genes: phospholipase A2 inhibitor activity (2)
